microRNA set: UGAAGAG
Species: Rattus norvegicus
Database: miEAA, miRBase Seed family mature

microRNAs (1):
- rno-miR-300-5p
